Organism: Homo sapiens
Source: Harmonizome dataset GeneSigDB Published Gene Signatures
Set type: PubMedID
Association: gene-PubMedID associations by PubMedID of publication reporting gene signature
Measurement: association by data aggregation

Genes (10):
- BTG1 (BTG anti-proliferation factor 1)
- CD48 (CD48 molecule)
- CD53 (CD53 molecule)
- CD58 (CD58 molecule)
- ITGAL (integrin subunit alpha L)
- LYN (LYN proto-oncogene, Src family tyrosine kinase)
- MS4A1 (membrane spanning 4-domains A1)
- POU2AF1 (POU class 2 homeobox associating factor 1)
- PTPRF (protein tyrosine phosphatase receptor type F)
- STAT1 (signal transducer and activator of transcription 1)

Gene set: 11920564-Table3
Study: PMID:11920564
Link: http://genesigdb.org/genesigdb/signaturedetail.jsp?signatureId=11920564-Table3
